Relations of Homo sapiens CHKA in curated interaction databases, through Pathway Commons

CHKA interacts with APP (BioGRID) [PMID 21832049]; DEPTOR (BioGRID) [PMID 22017875]; FCHSD2 (IntAct/BioGRID) [PMID 18654987]; IDE (BioGRID) [PMID 33961781]; PSEN2 (BioGRID) [PMID 21163940]; RCC1 (HPRD) [PMID 12062430]; SKP2 (BioGRID) [PMID 19270695]; TRIM67 (BioGRID) [PMID 36215168].